peptide 2-hydroxyisobutyryltransferase activity
Aspergillus nidulans FGSC A4, Gene Ontology annotations

Catalysis of the reaction: 2-hydroxyisobutyryl-CoA + lysine in peptide = CoA + N-2-hydroxyisobutyryl-lysine-peptide.

Identifier: GO:0106226
Parent terms: is a acyltransferase activity, transferring groups other than amino-acyl groups
Aspect: molecular function
Evidence codes: IEA electronic annotation; ISS sequence or structural similarity

Genes annotated directly (1):
- esa1: enables, IEA; ISS
